# GSC (goosecoid homeobox)

Organism: Homo sapiens
Source: ChEA3 tissue library, pancreas
Content: genes co-expressed with the factor in samples of this tissue

Co-expressed genes (300):
UBQLN4P1, VMO1, RP11-324J13.1, TIGD3, RP11-543B16.1, RP11-107F6.4, AC243587.1, HMGN2P5, RP11-364L4.1, RASGEF1C, RPSAP4, RPL13AP20, CBY2, CTC-550B14.1, HNRNPA1P61, MT1B, RP11-101E3.5, RPSAP19, VPS4A, CTC-232H10.1, RPS2P6, RPSAP76, RP11-424C20.2, RPSAP14, FAM86C2P,
RPSAP49, KRT18P40, RP11-82H13.2, CTD-2139B15.1, HMGN2P3, ACTL8, RP5-1099D15.1, RP11-122G18.7, RITA1, RP11-10G12.1, HMGN2P17, SAC3D1, RP11-312J18.5, EEF1GP2, PKN3, NOB1, CATSPERZ, NUP93, NPM3, HMGB1P8, RP11-110J1.2, NUDT8, RPS2, CAMK1, RPL35P1,
ALG1L13P, GDF1, FAM86C1P, RP11-889L3.4, YBX1P1, RPL23AP89, RP11-805F19.4, GRK6P1, RP11-96L14.7, RP11-343C2.9, SLC25A41, SLX9P1, PRR19, RP4-609E1.2, RANP1, RPS2P7, AC024592.12, AC007365.4, AC079250.1, ABC13-47656900H15.1, AC092106.2, CTU2, AB019441.29, PSPC1P2, SLC30A3,
C1QL4, RPS16P9, TMEM52, RP11-192C21.1, ALDH4A1, GINS4, GRK6, U40455.1, FBXO6, COL6A4P1, CTD-2184D3.1, DCPS, CKS1BP3, RPL14P1, HMGA1P1, TANGO6, RPL7AP73, RPS3AP44, RP11-1O7.1, RPL7AP58, RPL15P20, FDX1P1, IGKV1OR2-108, CTA-313A17.3, DNAJC5G,
RPS26P6, SRM, RPS15AP38, TEAD4, RPL23AP59, OR7E46P, AP000797.1, HNRNPA1P34, RP11-796G6.1, RP11-153M7.1, RPS2P48, RBP7, RPL7AP11, RP11-644F5.15, RP11-7D5.2, CUBNP3, CNN2P1, SPDYE12, TP53, RPL32P28, CLYBL, SDHAP3, BST1, RP11-247I13.3, RPL29P30,
TM4SF19, RP11-778D9.4, STIP1P3, EIF4BP7, ASMTL, KRT18P19, CKS1BP7, RPS12P23, PFN1P1, ELAC2, RPSAP3, CCDC86, PPIAP9, QPCTL, SPTLC1P1, RPL13AP3, RPS4XP13, HMGN2P25, RPS15AP1, PPIAP3, CTB-162E12.1, GOT2, HMBS, EIF4A1P5, EEF1B2P3,
RPSAP17, HMGN2P31, ST6GALNAC4, AC092610.12, RP11-296P7.4, ERCC2, RPL31P12, AC007969.5, COQ9, DLX4, HSP90AB2P, WRAP53, TMEM221, EEF1DP6, DYSF, FAM53A, GSTM1, LIAT1, EEF1DP1, C2CD4D, NRROS, GS1-184P14.2, XRCC6P2, PALD1, EPOP,
RP11-53I6.1, ADARB1, RPL21P116, ELK1, CNN2P4, RP11-159H3.1, RP11-452G18.2, RP11-45M22.4, AL356585.1, AL356585.2, RP11-302I18.1, PAOX, PTPA, HTR6, APRT, RP11-302B13.1, MRPL4, DUS2, SF3B3, HNRNPA1P10, GOT2P2, RP11-452G18.1, ANKRD16, ISL2, ALG1L9P,
RP11-113C12.2, CTD-2270N23.1, TMEM121, RPS5P2, ZNF511, AP003385.2, AC005363.9, EEF1GP8, ZP3, LA16C-60G3.6, SUGT1P1, EPHX4, TUFM, CRTAP, CUEDC2, FANCD2OS, RP11-436J20.1, CARM1, TAF5, HMGB1P10, CA7, PRELID1, RRP9, OSR1, SH2D7,
ASB13, ATOH7, RP11-235E17.5, LHX2, AC002056.3, CTD-2086L14.1, PARD6A, ACD, RPS4XP11, FGF22, RP4-641G12.4, PRELID1P1, EIF3FP3, HRAS, PPIAL4C, RP11-195C7.2, RPL12P14, PTMAP5, RPUSD2, PANO1, NFE2L3P1, PPP2R5D, ADAM11, RP5-1057J7.1, CAD,
TM4SF19-DYNLT2B, RP11-140L24.3, XYLB, PSRC1, SLC47A1, AC114755.7, PRDM12, EIF5AL1, RP11-40H20.5, BMS1P15, CHRNB1, EIF3LP1, RPL10AP2, RP11-573D15.1, SUV39H1, CTD-2248H3.1, SLC25A15, TUBB6, LIX1L, POC1A, AD000091.3, SLC25A6, MIMS3P, DEAF1, UBAC1,
RPLP2P1, GEMIN4, NAT10, RPL29P7, RP11-296A18.5, GTPBP6, RP11-343C2.11, ADISSP, HNRNPLP2, CCT3, NMRAL1, ELMOD1, HSPA9P1, NOP56P1, KRT8P51, COX6A1P2, GPR137, ARMC6, TIMCCP1, RPS10, SPCS2P1, SDHA, RP11-98L5.4, HMGN1P18, TDGP1
